Organism: Homo sapiens
Source: miEAA, miRBase Seed family mature

microRNAs (1):
hsa-miR-153-3p

microRNA set: UGCAUAG
